Organism: Xenopus laevis
Source: Gene Ontology annotations
Aspect: molecular function
Evidence codes: IEA electronic annotation

Genes annotated directly: enables, IEA (12):
kcnmb1.L kcnmb1.S kcnmb3.L kcnmb3.S kcnmb4.L kcnmb4.S kcnn1.S kcnn2.L kcnn2.S kcnn3.L kcnn3.S kcnn4.L

GO term: calcium-activated potassium channel activity
Enables the transmembrane transfer of a potassium cation by a channel that opens when a calcium cation has been bound by the channel complex or one of its constituent parts.
Identifier: GO:0015269
Parent terms: is a calcium-activated cation channel activity; is a potassium channel activity
Child terms with annotated genes: small conductance calcium-activated potassium channel activity (6)
